# thyroid dyshormonogenesis 3

Organism: Homo sapiens
Source: Alliance of Genome Resources disease annotations
Evidence codes: IAGP association of genotype and phenotype

A familial thyroid dyshormonogenesis that has material basis in homozygous or compound heterozygous mutation in TG on chromosome 8q24.22.

Associated genes (1):
- TG (thyroglobulin): implicated, IAGP

Identifier: DOID:0112187
Synonyms: congenital hypothyroidism due to dyshormonogenesis 3; genetic defect in thyroid hormonogenesis 3; IODOTYROSYL COUPLING DEFECT; TDH3
Parent terms: is a autosomal recessive disease; is a familial thyroid dyshormonogenesis
